GO0048012 hepatocyte growth factor receptor signaling pathway
Mus musculus, miEAA, miRWalk GO mature

microRNAs (3):
mmu-miR-200a-3p, mmu-miR-206-3p, mmu-miR-449a-5p
